# PMC7859359-Table 1.DOCX-0-LYN LYN

Organism: Homo sapiens
Source: Enrichr library Rummagene kinases
Set type: gene sets mined from supplementary tables of open-access papers
Resource: https://rummagene.com/

Genes (19):
- MAP2K1 (mitogen-activated protein kinase kinase 1)
- MAP2K2 (mitogen-activated protein kinase kinase 2)
- MAP2K3 (mitogen-activated protein kinase kinase 3)
- MAP2K6 (mitogen-activated protein kinase kinase 6)
- MAP3K14 (mitogen-activated protein kinase kinase kinase 14)
- MAP3K3 (mitogen-activated protein kinase kinase kinase 3)
- MAP3K8 (mitogen-activated protein kinase kinase kinase 8)
- MAPK1 (mitogen-activated protein kinase 1)
- MAPK11 (mitogen-activated protein kinase 11)
- MAPK12 (mitogen-activated protein kinase 12)
- MAPK13 (mitogen-activated protein kinase 13)
- MAPK14 (mitogen-activated protein kinase 14)
- MAPK3 (mitogen-activated protein kinase 3)
- MAPKAP1 (MAPK associated protein 1)
- MCC (MCC regulator of Wnt signaling pathway)
- PPP3CB (protein phosphatase 3 catalytic subunit beta)
- RICTOR (RPTOR independent companion of MTOR complex 2)
- TLR2 (toll like receptor 2)
- TRIB3 (tribbles pseudokinase 3)

Study: PMC7859359
